Organism: Macaca mulatta
Source: Gene Ontology annotations
Aspect: biological process
Evidence codes: IEA electronic annotation

Genes annotated directly (2):
- DZIP1 (DAZ interacting zinc finger protein 1): involved in, IEA
- PCM1 (pericentriolar material 1): involved in, IEA

GO term: protein-containing complex localization to centriolar satellite
A protein-containing complex localization by which the complex is transported to, or maintained in, the centriolar satellite.
Identifier: GO:0140706
Parent terms: is a protein-containing complex localization
